# mmu-miR-345-5p

Organism: Mus musculus
Source: RegNetwork

Targets (225):
Magi3, Dctn3, Apex2, Tmem215, Epop, Sfxn5, Kank2, Pwwp2a, Bhlhb9, Asb2, Vat1, Tmem106b, Dyrk1b, Wnt10b, Zfp821, Nudt4, Ppfia3, Adprh, Psg21, Grm3, Akr1b1, Cap1, Galnt16, Smarcal1, Wwtr1,
Loxl3, Nrp2, Gcsh, Bcl2l2, Npas3, Cyrib, Pus7, Abhd14a, Fndc5, Hinfp, Dcaf10, Pim2, Itga7, Tcta, B4galt1, Sox30, Gpr143, Esr1, Ociad1, Ppp1r10, Bacc1, Igf2bp1, Lrrc58, Ccdc32, Lurap1l,
Zswim9, Alkbh5, Dnajc13, Tas1r3, Tnfrsf12a, Rtn4, Calml3, Rheb, Me3, Timm22, Ptpn11, Riox1, Itgad, Bcam, Hic2, Des, 2610528J11Rik, Srf, Pef1, Atp6v1b2, Astn2, Parp10, Chrd, Scart1, Dbn1,
Tnfsf14, Bzw2, Fgfbp3, Smap2, Yipf3, Mtf1, Egln1, Bbs9, Ctdsp1, Tmem260, Gm4952, Ppp2r2a, Cphx1, Sit1, Psg27, Ndrg2, Hnf4a, Ppp1r14b, Mcf2l, Clic5, Tsr2, Mpz, Tet3, Hyou1, Slc11a2,
Pnma8a, Snta1, Slc39a9, Strn3, Nr6a1, 4930579F01Rik, Psd2, Edc4, Sowahb, Ccnd3, Efnb2, Clcn6, Trim56, Bcl3, Klf3, Pomp, Lingo1, Ptma, Zc3h11a, Dnm1, Cdc42bpg, Serpina3n, Tsr1, Slc29a1, Zfp704,
Tesmin, Tmem229b, Nova1, Asb11, Tnpo2, Dclk1, Psmd3, Lamc2, Xlr4b, Hmgb3, Mpzl3, Pxn, Cxcl9, Pet100, Crcp, Ssrp1, Stac3, Xkrx, Susd4, Pfdn6, Hif1an, Jmjd8, Dpt, Ensa, B4galt3,
Reps1, Map3k11, Rfc1, Arid1a, Cplx2, Pip4k2b, Marchf5, Rnf44, Ephb4, Dnajb5, Ank3, Pdzd2, Hspa5, Psmd11, BC024479, Cops7b, Map2k5, Atp6v1e1, Npnt, Rab11fip4, Fbrs, Micu1, Tm7sf3, Ebp, Pnpla6,
Nfe2l1, Snrpb, Hmgcr, Dchs1, Arl6ip5, Trp53inp1, Large1, Shank3, Tex101, Ccdc88b, Ier2, Lmcd1, Ptafr, Cdipt, Atg2a, Aqp5, Arrdc2, Hrnr, Dmrt3, Adcy6, Tsen54, Stx5a, Sdhc, Fzd7, Slc14a1,
Polr3e, C9orf72, Arhgap36, Gpx5, Kcnh2, Spry2, Tmem116, Slc4a11, St6galnac6, Commd9, Pdilt, Ubxn4, Trit1, Zswim8, Ppp1r9a, Smo, Ywhaq, Camta1, Ephb3, Pomt2, Pgm2, Ccar2, Chd8, Otud3, Scn4a
